# Glycogen synthesis and degradation

Organism: Homo sapiens
Source: Harmonizome dataset WikiPathways Pathways 2024
Set type: pathway
Association: protein-pathway associations from curated pathways
Measurement: association by literature curation

Genes (40):
PPP2R2C UGP2 PPP2R5C GSK3A PHKA1 PPP2R2B GYG2 PPP2CB HK1 PYGB GBE1 CALM3 PPP2R5D AGL PPP2R3A PPP2R3B PHKB PHKA2 PPP2R2A GYS2 PPP2R1A PPP2R5B HKDC1 PHKG1 GSK3B
PTPA PHKG2 HK2 PGM1 PPP2R5A PPP2CA PPP2R1B CALM1 PPP2R5E CALM2 PYGM HK3 PYGL GYG1 GYS1

Link: https://www.wikipathways.org/pathways/WP500.html
